GO term: tRNA pseudouridine(31) synthase activity
Species: Homo sapiens
Database: Gene Ontology annotations
Description: Catalysis of the reaction: uridine(31) in tRNA = pseudouridine(31) in tRNA.
Identifier: GO:0160152
Parent terms: is a tRNA pseudouridine synthase activity
Aspect: molecular function
Evidence codes: IEA electronic annotation

Genes annotated directly (1):
- RPUSD2 (RNA pseudouridine synthase domain containing 2): enables, IEA
